# congenital stationary night blindness 1H

Organism: Caenorhabditis elegans
Source: Alliance of Genome Resources disease annotations
Evidence codes: IEA electronic annotation

A congenital stationary night blindness characterized by autosomal recessive inheritance that has material basis in homozygous or compound heterozygous mutation in the GNB3 gene on chromosome 12p13.

Associated genes (1):
- gpb-1 (Guanine nucleotide-binding protein subunit beta-1;WD_REPEATS_REGION domain-containing protein): implicated via orthology, IEA based on GNB3 (Hsa)

Identifier: DOID:0110866
Synonyms: congenital stationary night blindness type 1H; CSNB1H
Parent terms: is a congenital stationary night blindness; is a autosomal recessive disease
